Set: Abnormality of the cerebral vasculature
Species: Homo sapiens
Database: Enrichr library DisGeNET
Set type: genes associated with a disease
Resource: https://www.disgenet.org

Genes (9):
ABCC6 ACTA2 AIRE ANTXR1 ENPP1 LMNA PIK3CA RNF213 VHL
